microRNA set: Bladder
Species: Rattus norvegicus
Database: miEAA, Published expressed tissue mature

microRNAs (272):
rno-miR-140-3p, rno-miR-135b-5p, rno-miR-3588, rno-miR-503-5p, rno-miR-1188-3p, rno-miR-30d-5p, rno-miR-182, rno-miR-347, rno-miR-532-3p, rno-miR-3085, rno-miR-7a-5p, rno-miR-28-5p, rno-miR-410-3p, rno-miR-1224, rno-miR-100-5p, rno-miR-490-3p, rno-miR-10a-3p, rno-miR-411-5p, rno-miR-141-3p, rno-miR-451-5p, rno-miR-20a-5p, rno-miR-494-3p, rno-miR-154-5p, rno-miR-384-5p, rno-miR-300-3p,
rno-miR-26a-5p, rno-miR-455-3p, rno-miR-365-3p, rno-miR-490-5p, rno-miR-151-5p, rno-miR-10b-3p, rno-miR-382-5p, rno-miR-212-3p, rno-miR-376c-3p, rno-let-7a-5p, rno-miR-466b-3p, rno-miR-582-3p, rno-miR-505-3p, rno-miR-17-5p, rno-miR-196a-5p, rno-miR-221-3p, rno-miR-181c-5p, rno-miR-3559-5p, rno-miR-140-5p, rno-miR-29c-5p, rno-miR-378a-3p, rno-miR-150-3p, rno-miR-335, rno-miR-137-3p, rno-miR-328a-5p,
rno-miR-133a-3p, rno-miR-674-3p, rno-miR-362-5p, rno-miR-541-5p, rno-miR-27a-3p, rno-miR-107-3p, rno-miR-130b-3p, rno-miR-143-3p, rno-miR-191a-3p, rno-miR-543-3p, rno-miR-31a-3p, rno-miR-299a-5p, rno-miR-345-5p, rno-miR-495, rno-miR-505-5p, rno-miR-146b-5p, rno-miR-103-3p, rno-miR-652-5p, rno-miR-376b-3p, rno-miR-200c-3p, rno-miR-193a-5p, rno-miR-152-3p, rno-miR-499-5p, rno-miR-223-3p, rno-miR-130a-3p,
rno-miR-672-5p, rno-miR-449a-5p, rno-miR-301a-3p, rno-miR-142-5p, rno-miR-425-5p, rno-miR-29a-5p, rno-miR-143-5p, rno-miR-29c-3p, rno-miR-211-3p, rno-miR-3547, rno-miR-19b-3p, rno-miR-487b-3p, rno-miR-128-3p, rno-miR-188-5p, rno-miR-30a-5p, rno-miR-18a-5p, rno-miR-126a-3p, rno-miR-337-5p, rno-miR-200a-3p, rno-miR-22-3p, rno-let-7f-5p, rno-miR-532-5p, rno-miR-150-5p, rno-miR-222-3p, rno-miR-34a-5p,
rno-miR-1949, rno-miR-551b-3p, rno-miR-652-3p, rno-miR-203a-3p, rno-miR-186-5p, rno-miR-25-3p, rno-miR-539-5p, rno-miR-26b-3p, rno-miR-22-5p, rno-miR-324-3p, rno-miR-378a-5p, rno-miR-30c-2-3p, rno-miR-34b-5p, rno-miR-327, rno-miR-92a-3p, rno-miR-423-5p, rno-miR-374-5p, rno-miR-181a-5p, rno-miR-664-3p, rno-miR-145-5p, rno-miR-132-3p, rno-miR-331-5p, rno-miR-30c-1-3p, rno-miR-409a-3p, rno-miR-376a-3p,
rno-miR-329-3p, rno-miR-129-2-3p, rno-miR-192-5p, rno-miR-340-3p, rno-miR-30d-3p, rno-miR-702-3p, rno-miR-7a-1-3p, rno-miR-337-3p, rno-miR-23a-3p, rno-miR-218a-5p, rno-miR-196c-5p, rno-miR-195-5p, rno-miR-24-2-5p, rno-miR-200b-3p, rno-let-7e, rno-miR-872-5p, rno-miR-466b-5p, rno-let-7c-5p, rno-miR-10a-5p, rno-miR-466b-2-3p, rno-miR-1-3p, rno-miR-328a-3p, rno-miR-340-5p, rno-miR-181a-1-3p, rno-miR-381-3p,
rno-miR-30b-3p, rno-miR-331-3p, rno-miR-497-5p, rno-miR-30e-3p, rno-miR-326-3p, rno-let-7b-3p, rno-miR-500-3p, rno-miR-125b-5p, rno-miR-202-3p, rno-miR-1249, rno-miR-598-3p, rno-miR-96-5p, rno-let-7d-3p, rno-miR-99b-5p, rno-miR-483-3p, rno-miR-93-5p, rno-miR-133b-3p, rno-miR-98-5p, rno-miR-99b-3p, rno-miR-125a-3p, rno-miR-24-3p, rno-miR-136-3p, rno-miR-411-3p, rno-let-7a-1-3p, rno-miR-133a-5p,
rno-miR-3558-3p, rno-miR-190a-5p, rno-miR-181b-5p, rno-miR-455-5p, rno-miR-20b-5p, rno-miR-30c-5p, rno-miR-139-3p, rno-miR-363-3p, rno-miR-484, rno-miR-9a-3p, rno-miR-185-5p, rno-miR-199a-5p, rno-miR-32-5p, rno-miR-342-3p, rno-miR-34c-5p, rno-let-7d, rno-miR-19a-3p, rno-miR-296-5p, rno-let-7i, rno-miR-10b-5p, rno-miR-183-5p, rno-miR-31a-5p, rno-miR-322-5p, rno-miR-148b-3p, rno-miR-125a-5p,
rno-miR-99a-5p, rno-miR-30e-5p, rno-miR-23b-3p, rno-miR-33-5p, rno-miR-136-5p, rno-miR-146a-5p, rno-miR-324-5p, rno-miR-361-5p, rno-miR-210-3p, rno-miR-204-5p, rno-miR-224-5p, rno-miR-3549, rno-miR-511-3p, rno-miR-205, rno-miR-342-5p, rno-miR-582-5p, rno-miR-27b-3p, rno-let-7b, rno-miR-341, rno-miR-338-3p, rno-miR-450a-5p, rno-miR-101a-3p, rno-miR-2985, rno-miR-101b-3p, rno-miR-362-3p,
rno-miR-429, rno-miR-127-3p, rno-miR-667-3p, rno-miR-30a-3p, rno-miR-1-5p, rno-miR-129-1-3p, rno-miR-21-5p, rno-miR-542-5p, rno-miR-320-3p, rno-miR-29a-3p, rno-miR-369-5p, rno-miR-200b-5p, rno-miR-298-5p, rno-miR-214-3p, rno-miR-194-5p, rno-miR-15b-5p, rno-miR-379-5p, rno-miR-483-5p, rno-miR-7b, rno-miR-434-3p, rno-miR-181d-5p, rno-miR-3544, rno-miR-106b-5p, rno-miR-92b-3p, rno-miR-193a-3p,
rno-miR-126a-5p, rno-miR-30b-5p, rno-miR-199a-3p, rno-miR-99a-3p, rno-miR-16-5p, rno-miR-3593-3p, rno-miR-3573-3p, rno-miR-29b-3p, rno-miR-3584-5p, rno-miR-26b-5p, rno-miR-322-3p, rno-miR-352, rno-miR-139-5p, rno-miR-142-3p, rno-let-7c-1-3p, rno-miR-290, rno-miR-542-3p, rno-miR-196b-5p, rno-miR-219a-5p, rno-miR-145-3p, rno-miR-9a-5p, rno-miR-421-3p
